mast cell granule
Rattus norvegicus, Gene Ontology annotations

Coarse, bluish-black staining cytoplasmic granules, bounded by a plasma membrane and found in mast cells and basophils. Contents include histamine, heparin, chondroitin sulfates, chymase and tryptase.

Identifier: GO:0042629
Parent terms: is a lysosome
Aspect: cellular component
Evidence codes: IBA biological aspect of ancestor; IDA direct assay; ISO sequence orthology; ISS sequence or structural similarity; TAS traceable author statement

Genes annotated directly (8):
- Mcpt3 (mast cell peptidase 3): located in, TAS PMID:8996238
- Akr1b1 (aldo-keto reductase family 1 member B1): located in, IDA PMID:1650113
- Nppa (natriuretic peptide A): located in, IDA PMID:16246270
- Tpsab1 (tryptase alpha/beta 1): located in, ISO
- Cxcr2 (C-X-C motif chemokine receptor 2): located in, ISO
- Clnk (cytokine-dependent hematopoietic cell linker): located in, ISO
- Anxa1 (annexin A1): located in, IDA PMID:11005211
- Srgn (serglycin): is active in, IBA | located in, ISS; ISO
